# hsa-miR-138

Organism: Homo sapiens
Source: miRecords validated targets

Validated targets (3):
- KRT126P (keratin 126, pseudogene): PMID 19998415
- RHOC (ras homolog family member C): PMID 20232393
- ROCK2 (Rho associated coiled-coil containing protein kinase 2): PMID 20232393
